Organism: Homo sapiens
Source: Harmonizome dataset GeneSigDB Published Gene Signatures
Set type: PubMedID
Association: gene-PubMedID associations by PubMedID of publication reporting gene signature
Measurement: association by data aggregation

Genes (45):
- PLEKHG2 (pleckstrin homology and RhoGEF domain containing G2)
- ARHGDIB (Rho GDP dissociation inhibitor beta)
- MAPK1 (mitogen-activated protein kinase 1)
- CLK1 (CDC like kinase 1)
- SFTPB (surfactant protein B)
- GPR183 (G protein-coupled receptor 183)
- GPR6 (G protein-coupled receptor 6)
- HLA-DRA (major histocompatibility complex, class II, DR alpha)
- PER3 (period circadian regulator 3)
- USP24 (ubiquitin specific peptidase 24)
- LGALS3 (galectin 3)
- HPGD (15-hydroxyprostaglandin dehydrogenase)
- MC3R (melanocortin 3 receptor)
- TREM2 (triggering receptor expressed on myeloid cells 2)
- A2M (alpha-2-macroglobulin)
- CD74 (CD74 molecule)
- PLS1 (plastin 1)
- CCR1 (C-C motif chemokine receptor 1)
- CCR6 (C-C motif chemokine receptor 6)
- HCST (hematopoietic cell signal transducer)
- ID3 (inhibitor of DNA binding 3)
- HENMT1 (HEN methyltransferase 1)
- ASNS (asparagine synthetase (glutamine-hydrolyzing))
- NRP2 (neuropilin 2)
- LUM (lumican)
- CXCR6 (C-X-C motif chemokine receptor 6)
- SLF1 (SMC5/6 complex localization factor 1)
- MC4R (melanocortin 4 receptor)
- KCNJ2 (potassium inwardly rectifying channel subfamily J member 2)
- EFNB1 (ephrin B1)
- WDR45 (WD repeat domain 45)
- SPRY2 (sprouty RTK signaling antagonist 2)
- NPFFR2 (neuropeptide FF receptor 2)
- LTBP2 (latent transforming growth factor beta binding protein 2)
- ITGB1 (integrin subunit beta 1)
- HEXB (hexosaminidase subunit beta)
- NRP1 (neuropilin 1)
- TACSTD2 (tumor associated calcium signal transducer 2)
- PTP4A1 (protein tyrosine phosphatase 4A1)
- YY1 (YY1 transcription factor)
- MC5R (melanocortin 5 receptor)
- IL36B (interleukin 36 beta)
- CYP4B1 (cytochrome P450 family 4 subfamily B member 1)
- FCHSD2 (FCH and double SH3 domains 2)
- PTP4A2 (protein tyrosine phosphatase 4A2)

Gene set: 14673169-TableA1-2
Study: PMID:14673169
Link: http://genesigdb.org/genesigdb/signaturedetail.jsp?signatureId=14673169-TableA1-2
